Organism: Homo sapiens
Source: Harmonizome dataset DisGeNET Gene-Disease Associations
Set type: disease
Association: gene-disease associations curated from genetic association studies
Measurement: genetic association by data aggregation from genome-wide association and other genetic association studies

Genes (17):
- MEOX1 (mesenchyme homeobox 1)
- ERGIC1 (endoplasmic reticulum-golgi intermediate compartment 1)
- PPP2R5D (protein phosphatase 2 regulatory subunit B'delta)
- ELN (elastin)
- ASPN (asporin)
- KDM5C (lysine demethylase 5C)
- PHIP (PHIP subunit of CUL4-Ring ligase complex)
- COL6A2 (collagen type VI alpha 2 chain)
- GDF6 (growth differentiation factor 6)
- COL6A1 (collagen type VI alpha 1 chain)
- UBA5 (ubiquitin like modifier activating enzyme 5)
- CHD3 (chromodomain helicase DNA binding protein 3)
- GDF3 (growth differentiation factor 3)
- COL6A3 (collagen type VI alpha 3 chain)
- TGFB1 (transforming growth factor beta 1)
- BCL2 (BCL2 apoptosis regulator)
- TTN (titin)

Gene list: Congenital Torticollis
Link: https://www.disgenet.org/browser/0/1/0/C0079352
